Mouse Motor Cortex-subclass-oligodendrocyte Precursor Cell
Mus musculus, Enrichr library Azimuth 2023

Set type: marker genes of a cell type
Resource: https://azimuth.hubmapconsortium.org/

Genes (9):
- Cacng4 (calcium channel, voltage-dependent, gamma subunit 4)
- Epn2 (epsin 2)
- Gm4876 (predicted gene 4876)
- Megf11 (multiple EGF-like-domains 11)
- Pdgfra (platelet derived growth factor receptor, alpha polypeptide)
- Ptprz1 (protein tyrosine phosphatase receptor type Z, polypeptide 1)
- Tnr (tenascin R)
- Vcan (versican)
- Xylt1 (xylosyltransferase 1)
